Organism: Homo sapiens
Source: MSigDB 2026.2.Hs, BioCarta pathways

Members (9):
AKT1, PIK3CA, PIK3CG, PIK3R1, PLCB1, PLCG1, PRKCA, PRKCB, VAV1

Set: BIOCARTA_PLC_PATHWAY
Phospholipase C Signaling Pathway
